Organism: Homo sapiens
Source: ChEA3 tissue library, colon
Content: genes co-expressed with the factor in samples of this tissue

Co-expressed genes (300):
AC016582.2, RP11-403I13.4, RP11-382B18.5, DEFB109B, RPSAP41, DEFB131A, CTD-2207L17.1, RP11-157L3.6, PPP1R2P1, GIMD1, RP11-481L19.3, KCNK4, RP11-84A14.6, AC004381.8, DEFB109D, CTXN2, ENPP7P3, RP11-303G3.6, ENPP7P7, MOXD2P, RP11-481L19.2, CTC-295J13.3, XX-FW81066F1.2, RP11-885B4.2, RP11-369J21.13,
HMGN2P47, GPR79P, FAM25BP, RP3-511B24.5, IFITM4P, RP11-15B24.3, PDZK1P1, RP11-403I13.9, RP1-172N19.1, RP11-262H14.11, AC131097.4, TRGV1, CTD-2313N18.7, SPINK7, GLUD1P6, DASS-23B5.1, OR5BK1P, RFPL1, HMGN2P38, RP13-210D15.4, AC130709.1, AP005242.1, HMGN2P35, SPDYE18, PFN1P3,
NBPF5P, CLDN34, OR52H2P, AC144568.4, PGBD4P3, ZNF839P1, FAM25G, RP13-210D15.9, AC025263.3, ANTXRLP1, AC090958.5, AC007228.8, ENPP7P4, RP3-465N24.5, OR2A1, PARP4P3, SULT1A3, RP11-141C7.5, RP11-1221G12.2, ENPP7P1, CEACAM20, PRSS51, DEFB109A, ENPP7P2, MGAM2,
RP11-508N22.9, RP11-690I21.3, RP11-266K4.1, RP11-119D9.4, HCG22, RP11-433C9.3, PFN1P6, MRPL35P3, RP11-23J9.7, NUP210P3, AP002884.2, RPL13P6, OR8T1P, PFN1P4, TDH, RP11-204M4.2, SERTM2, C5orf67, BMS1P7, FAM25A, AC005779.2, OR5AH1P, RP11-74M13.5, GRIFIN, HMGB1P35,
RP4-614O4.11, AC009120.3, CYP4A26P, TTC36, RP11-553K23.2, AC007283.4, CR848007.2, FAM238A, PTP4A1P6, RP11-100G15.12, RP5-937E21.8, RP11-12A20.11, RP11-404P21.9, AC213203.1, RP11-214K3.25, RP11-343C2.7, CPLX3, CEP164P1, ACOT6, AC010642.2, PZP2P, ABCB1, UOX, ZNF705A, AC114737.3,
MED28P7, RP11-343C2.9, BP-2171C21.2, RP11-402G3.5, RP11-23J9.6, ST3GAL1P1, STRIP1, ERLEC1P1, RP11-727A23.8, KIF28P, RP11-403P17.5, RP11-586K12.13, OR52V1P, GOLGA8M, CTD-2547E10.6, BMS1P3, RP11-50E11.2, MRPS6P2, ULK4P2, RP11-64D22.5, RAB40AL, CCDC179, RP11-474N8.9, PPP1R2P2, AC018804.6,
BMS1P2, CD99P1, RPS21P4, HMGN2P27, PFN1P10, CTC-250P20.2, GABARAPL3, RBMY2EP, CSPG4P13, RP11-98L12.2, UBE2Q2P11, RP11-192I24.1, SLC6A21P, PFN1P8, ETDB, SMURF2P1, AC073135.8, CICP6, NKX2-2, KRT89P, VPS11, AC055876.1, TRIM26BP, CLEC20A, AC010547.9,
CCDC192, RP11-440I14.4, RP11-113C12.4, KRT73, ZNF883, RP11-100G15.10, BMS1P4, RP11-402G3.3, SIGLEC22P, RP11-206L10.8, RP11-392E22.5, NIPA2P1, GS1-124K5.8, RP11-340E6.1, GLUD1P2, UBE2L2, RP13-33H18.1, CH17-478G19.2, PGA5, RP11-330M2.4, RP4-777O23.3, CDRT15, NUPR2, RP11-1223D19.1, RP11-248C1.3,
ADAM20P1, RP11-106M3.2, ANKRD18CP, AC007875.2, RAB28P5, RP11-741G21.1, RP11-505K9.4, PTCHD3P1, OR6E1P, RP11-69H7.2, GJA9, KRTAP5-2, SCAMP1, TMED11P, CTC-459F4.6, MT1CP, RP11-495P10.10, HNRNPA1P62, OR14A2, RP11-55J15.2, ZFP92, CALR4P, CSPG4P5, RP5-875O13.6, YTHDF3,
RP11-6B6.3, SNX18P26, CCL27, RP11-58C22.1, RP11-123K3.4, FAM187B2P, AC092835.2, PLGLA, AC023908.1, AC000095.12, NUS1P2, RP11-551L14.8, AC073464.7, ATE1OSP, ACR, IMPA1P1, ALX3, RP11-141C7.2, RPL23AP34, RP11-894J14.5, OR7E13P, TRIM17, RP11-755J8.1, SEC16B, BPIFB9P,
LINC00674, LILRP2, SLC25A24P1, TRAJ53, GPR61, SPTLC1P1, FAM90A2P, ALG1L2, RP11-231C14.6, TEX21P, BP-2189O9.2, RP4-533D7.3, RP1-302G2.5, RPL7P42, RNF126P1, LGALS9DP, CYP4F23P, RP11-572F4.1, MIPEPP3, HCG27, DCST1, ZNF705EP, ANOS2P, FBP2, AF011889.5,
RP11-12A20.13, RP11-295P9.13, RP11-96C23.11, AC007272.3, RP11-697N18.3, U82670.9, RP11-353N4.5, COX7BP2, VENTXP6, AKR1C8, CTD-2285G11.1, LMAN1L, LDC1P, SMIM10L2B, NPPA, RBMY2TP, ZCCHC18, R3HDML, AL450992.6, TPBGL, FAM86HP, NKX6-2, FAM27D1, AL078584.1, ZNF512

Transcription factor: HSFY2 (heat shock transcription factor Y-linked 2)
